iModulon: GntR iModulon
Species: Escherichia coli K-12 MG1655
Database: iModulonDB, dataset precise815
Regulator: GntR
Category: Carbon Metabolism
Overlap with the known regulon: precision 38%, recall 100%
Method: independent component analysis of an RNA expression compendium
Expression variance explained: 0.10%

Member genes:
- ptsG (b1101): glucose-specific PTS enzyme IIBC component [Carbohydrate transport and metabolism]
- eda (b1850): KHG/KDPG aldolase [Carbohydrate transport and metabolism]
- edd (b1851): phosphogluconate dehydratase [Amino acid transport and metabolism]
- gntT (b3415): high-affinity gluconate transporter [Inorganic ion transport and metabolism]
- gntU (b4476): low-affinity gluconate transporter [Inorganic ion transport and metabolism]
- gntK (b3437): D-gluconate kinase, thermostable [Nucleotide transport and metabolism]
- fdoI (b3892): formate dehydrogenase O subunit gamma [Energy production and conversion]
- fdoH (b3893): formate dehydrogenase O subunit beta [Energy production and conversion]
- idnR (b4264): DNA-binding transcriptional dual regulator IdnR [Transcription]
- idnT (b4265): L-idonate/5-ketogluconate/gluconate transporter [Inorganic ion transport and metabolism]
- idnO (b4266): 5-keto-D-gluconate 5-reductase [Lipid transport and metabolism]
- idnD (b4267): L-idonate 5-dehydrogenase [Amino acid transport and metabolism]
- idnK (b4268): D-gluconate kinase, thermosensitive [Nucleotide transport and metabolism]
